Relations of Homo sapiens ARMCX1 in MSigDB transcription factor motif sets, through Pathway Commons

ARMCX1 has its expression controlled by CBFA2T2; CBFA2T3; CREB1; HAND1; MYC; RUNX1; TCF3.